Transcription factor: Irf5 (interferon regulatory factor 5)
Species: Mus musculus
Database: TFLink, small- and large-scale evidence

Targets (3101):
Evi2a, Tmed3, Slc27a1, Prr14, Dcaf17, Adgrl3, Irag2, Picalm, Wfdc21, Bscl2, Rnasel, Cyp27a1, Atf5, Suds3, Gatb, Magt1, Eps15l1, Ccl3, Yme1l1, Ddx31, Ints5, Rpl31, 9430069I07Rik, Ebi3, Riox2,
Paics, Sulf2, Eif2ak2, Adgre4, Kcnn4, Acad9, Dhps, Tiparp, Swt1, Ifi27l2a, Tsga10, Morn5, Tent4a, Tcp11l2, Cnksr3, Tm9sf4, Fxr1, Tarbp2, Rps27, Clec4a2, Pdlim7, Rmnd5b, Mtus1, Sgk1, Srebf2,
Alkbh3, Pik3ca, Birc3, Or10aa1, Rab33b, Zbtb45, Rps27a, Tpd52, Cnbd2, Tm2d3, Stam, Lrrc75a, Mindy1, Lsm6, Amn1, Nbr1, Spink10, Dennd6b, Cpeb2, Zfp729b, Fbxo7, Zfand2a, Guf1, Supt3, Cebpzos,
Kif17, Mtmr2, Scd4, Tmem186, Slc9a4, P2ry10, Dzank1, Rhoh, Wars1, Ralgps1, Mfsd6, Psme1, Akap3, Mpc2, Dnajb6, Gstt3, Ywhag, Lpar5, Fam111a, Psmg4, Slmap, Tmem100, Crtc2, Trib1, Wdr37,
Fndc7, Zfp655, Fgd2, Ranbp6, Kdm3b, Cd40, Ppm1m, Ifnlr1, Apobec1, Gbp2, Tradd, Tnfsf8, Mthfd2, H2az1, Jak3, Ppm1h, Cdk14, Zfp942, Pef1, Zfp974, Dimt1, Dlgap4, Ctla4, Mesd, Usf1,
Stk24, Synj2bp, Zswim4, Rps7, Gabpb1, Erich3, Ago2, Cep131, Sema6b, Maf1, Ercc1, Ptpn22, Narf, Usp53, Papola, Cdiptos, Slc14a1, Rrp8, Srsf11, Cdkal1, Ms4a6c, Smarcd1, Mlst8, Mrpl39, Epo,
Zfp692, Nup88, Wasl, Zfp91, Lyz1, Irak2, Zfp740, Lancl2, Nfkb2, Ttc8, Slc35g3, Sec61b, Qki, Sclt1, Lgals3, Ndufa10, Klf3, Lrrcc1, Hmgn3, St3gal2, Hnrnpdl, Ric8a, Gapvd1, 4930522L14Rik, Cdc123,
Nup205, Shmt1, Adcy7, Hps3, Dap3, Pigc, Pomp, Gm5447, Actl6a, Trmt112, Dgkd, Il16, Batf3, Isca1, Fbxl15, Gpr132, BC035044, Gm12185, H2-Q7, Fancm, Fastkd5, Golga5, Il18rap, Dnai7, Tsc22d2,
Kif14, Atp5f1c, Dhfr, Rpn1, Slc4a7, Lactb2, Srsf4, Elmod2, Fes, Cmtm3, Tm2d1, Cirbp, Bcl2a1b, Calm2, Gm7008, Zzz3, Cdr2, Trim23, Alg2, Manf, Vcf1, Slc35f5, St6galnac1, Ptk2, Cspp1,
Rbm47, Rasgrp2, Zfpl1, Cdk7, Pcmt1, Arl14ep, Tmigd3, Dscc1, Psmc3, Spag9, H2ac20, Matcap1, Rab23, Zdhhc5, Hps6, Cct5, Ica1, Poldip2, Commd8, Ccnh, Zfp958, Zfp609, Clcc1, Dck, Cd300a,
Pfkfb2, Ccdc186, Med4, Gm42674, Mia2, Xpnpep1, Fubp1, Phf23, Mis12, Rfk, Sp3, Slc8b1, Gm29094, P2ry12, Cxcl16, Exosc5, Tmem63a, Pcid2, Mgat4e, Slc4a1ap, Mus81, Kcnab3, Daxx, Gm28043, Nek8,
Nsun2, Rasgrf2, Zfp319, Psmd3, Cacybp, Pik3cd, Uso1, Crebzf, Ifngr1, Ncaph, Slc20a2, Eif1ad, Parvb, Il6ra, Snx8, Rpl36a, Gm28041, Pcyt1a, Cltc, Klc1, Ino80, Rbm17, Bcas2, Dip2a, Baz2b,
Cmtm8, 4930564D02Rik, Gusb, Rufy4, Plekhs1, Cyp2s1, Rin3, Tedc2, Tlr9, Tmbim1, Mlkl, Lmna, Cpsf1, Srd5a1, Mlxip, Nuf2, Tfeb, Ylpm1, Arid2, Oxct1, Igkv10-96, Sval1, Tmem237, Slc30a3, Srd5a3,
Prx, Treml6, Gins4, Dnaaf1, 4930558K02Rik, Sgms1, Mgat5, Dctn1, Atg5, Gm6034, Mgat4a, Stam2, Mef2a, Amer1, Nipal3, Abcf1, Ccdc116, Patz1, Mthfsd, Gpatch3, Ndufv3, Gm10160, Irs2, Mars1, Elp5,
Itprid2, Pbx3, Il4i1, Trmt10c, Cacfd1, Acot7, Brip1, Ciao2b, Zfp644, Rps6kb1, Inpp5k, Fbxo4, Cd274, Mrpl48, Smu1, Amz2, Tsen15, Tmem39a, Pgap6, Slamf7, Med8, Slc25a38, Prkdc, Rpl7, Bfsp2,
Dennd1b, Kti12, Cox8a, Rnaseh1, Adh5, Lipt2, Dtnb, Idua, Dgkz, Ccdc127, Zfp830, Oas1c, Rab11a, Usp42, Cdca4, Ostc, Clptm1l, Snx30, Ncln, Gpr141b, Rnf31, Uba7, Cln3, Slc22a15, Atf6,
Ak9, Tmem184b, Smim29, Nfatc2ip, Arap1, Bud31, Zfhx2, Rnaseh2c, Plk3, Zfp141, Capn5, Nsd2, Pecam1, Zfp706, Selenoi, Gnat1, Wbp11, Crim1, Cox18, Acsl3, Wbp4, Preb, Gtf2h1, Nf1, Dnajc7,
Nnt, Tusc3, Kif20a, Lrrc25, Ddx54, Rxrb, Bbc3, Setd7, Mcph1, Isoc1, Zfp994, Tbc1d14, Rab28, Ubl3, Fam98b, Rps3a1, Fzd7, Nfam1, Cog5, Gm49342, Aimp1, Serpini1, Nab2, Ptbp3, Cnot6l,
Tex14, Atp9b, Setd2, Rab14, Fem1a, Tmem222, Syne2, Clec2h, Rhog, Itgb1bp2, Abcb10, Fam168b, Ybx2, Gm11175, Ctso, Isoc2b, Fnip2, Safb2, Ankrd13c, Ifnar1, Pcnx2, H2-T22, Btbd2, Zfp707, Zbtb11,
Adra1a, G6pc3, Nuggc, Grhl1, Aqr, Enoph1, Herc3, Ttc13, Zcchc4, Bfar, Fbxw7, Hook3, Prr13, Phf10, Spata2, Plxnc1, Gnl3, Slc25a40, Glud1, Rgl2, Ddr1, Adck1, Hepacam2, Serpina3g, Esyt3,
Plekhm3, Rhoa, Rpl22l1, Usp54, Atp6v0a2, Med18, Mrps10, Wsb2, Nlrp1b, Azi2, Tec, Fmr1, Snrnp27, Mri1, Pbdc1, 4833439L19Rik, AI987944, Auh, Ccl4, Pla2g4a, Dusp16, Apoe, Nup54, Pole4, Pfn2,
Cdc16, Tomm6, Supv3l1, Asb11, Kbtbd11, Pcna, Spats1, Faf1, Zfp608, Ccdc13, Stx11, Zc3h6, Ctdsp1, Mrpl16, Ap2b1, Ptpra, Ddx24, Brca2, Gtf2h4, Zfp729a, Clptm1, Epha2, Tent5a, Elovl5, Lamp1,
Gprc5a, Taf6l, Taf6, Opn3, Ccdc12, Prdx6, Wnt1, Cxcl10, Atad2, Chpf2, Cybb, Paqr7, Igsf8, Arcn1, Rrp15, Efhb, Mttp, Ifi202b, Usp5, Ifrd1, Rnf215, Znrf1, Tns1, Tln1, Dock10,
Kbtbd2, Pou2f1, Stat3, Mettl21a, Mtmr14, Prpf3, Fpgt, Akr1b1, Btbd8, Esrra, Cog4, Rreb1, Cpne7, Gm37988, Zfp87, Psmd9, Mospd3, Nucleolin, 9130230L23Rik, Cd68, Nr4a1, Sbds, Rtca, Smim30, Iqsec1,
Usb1, Tmem151a, Man1a2, Mrps7, Tmed1, Nmnat3, Nup133, Mettl2, Gm14325, Utp15, Vps4a, Nr4a2, Dedd, Stk4, H4c1, Amd1, Mrps31, Zfp800, Pradc1, Snrpd1, Cox14, 2410002F23Rik, Mtg1, Ubr4, Klre1,
Rftn1, Huwe1, Epg5, Rims2, Irgm2, Top2a, Eif3b, Hace1, Stag2, St6galnac6, Slfn2, Tmco4, Cryz, Pes1, Tbc1d22b, Mapda, Aoah, Lrba, Zbtb20, Tmed5, Ddb1, A3galt2, Taf9, Rhot1, Psme2,
Rtraf, Gm19684, Crem, Tubb4b, Selplg, Eif4ebp1, Rft1, Atp6v1g2, Dnttip2, Shoc2, Etv6, Piezo1, Dnajc2, Kat7, Ap4s1, Snx21, Psmc1, Nop58, Ppid, Ube3b, Mtmr10, Smim19, Tmem68, Fau, Pfdn6,
Wdr81, Akap7, Ifi203, Zcrb1, Fbxl13, Secisbp2, Rps19, Spry4, Gng2, Usp8, Iqcg, Egln2, Ppp1cb, Ankrd40, Grxcr1, Lpar6, Rfxank, Trim41, Polr1a, H2ac13, Tmem33, Ptp4a1, Vamp1, Phb1, Atpsckmt,
Idh1, Klhdc1, Bloc1s5, Mia3, Tor1aip1, Dnaaf19, Tmtc4, Pbrm1, Hsd17b4, Stxbp3, Tmem156, Cnpy2, Tpr, Ndufb5, Rplp0, Lrch4, Fcho2, 2310022A10Rik, Gramd4, H1f8, Dclre1c, Ola1, Snx13, Ankle2, Elp1,
Rcor3, Morc2a, Lzts2, Prdx5, Aaas, Ccdc62, Trim39, Gbp8, Inhca, Bdp1, Ambra1, Lrrk2, Cmip, Spocd1, Tle6, Cd2ap, Nsmce3, Taf8, Plekhf1, Rps19bp1, Ppfibp1, Ep300, Elf1, Alad, Syngr1,
Eif2b3, Znhit1, Coq7, Rad51c, Tmem106a, Micu1, Tlr3, Ccdc88c, Usp18, Aftph, Mrpl1, Tmub2, Nrm, Ift46, Atxn7l1, Zpbp2, Iqgap3, Il6, Nsd3, H3c2, Mdm4, Tirap, Khk, Xpo1, Cflar,
Eprs1, Msl2, Itsn2, Tapbp, Spice1, Ccnd3, Zfp719, Pim3, Gm26965, Or2at4, Grcc10, Cct7, Spats2, Mpzl3, Prpf38b, Map3k12, Tpk1, Col23a1, Slc37a2, Fto, Gm20422, Zfp653, Nudt3, Serpinb10, Ttc7,
Stn1, Pno1, Wdr1, Pld2, Timm44, Mettl18, Dnah17, Nudt9, Slc7a1, Bod1l, Cask, Tle4, Srpra, Agfg2, Pip4p1, H2ac7, Ctns, Map3k14, Fcgr4, Mtmr11, Commd7, Smn1, Mcfd2, Foxp4, Cox17,
Gm10384, Gnb2, Trmt10a, Manba, Cfap97, Slc35h1, Acer3, Apbb3, Col11a2, Slc25a23, Tsr3, Calm3, Gmfg, Pld4, Tspan8, Supt7l, Zfp607b, Sh3bp4, Cd86, Cep128, Lancl1, Sharpin, Nemp2, Denr, Mrpl58,
Nop16, Pola2, Csf2rb, Rce1, Chchd4, Zfp106, Parp2, Irf5, Slc60a1, Hltf, Ccdc88b, Dnajc19, Sema6d, Nvl, Pphln1, Ap3d1, Hlx, Ccdc134, Actr10, H2-Q4, Oas3, Map3k7, Pknox1, Napepld, Nr6a1,
Zfp619, Pik3r3, Mta2, Arrb2, Glt28d2, Terf2ip, Ctcf, Tma7, Rabggtb, Slamf8, Retreg1, Dnajb5, Slfn8, Ppp1r15a, Kmt2d, Osgepl1, Jmjd1c, Rev3l, Cdipt, Inava, Large1, Wdr77, Kmt2a, Ak6, Erlec1,
Pik3cb, Lnpep, Slc11a1, Zfp935, Gpr85, Dph6, Tmem116, Pold3, Fcer1g, Chka, Glipr1, Zfp758, Tipin, Batf2, Ralb, Cfap54, Il10rb, Tdg, Ube2t, Nsmce1, Zfp382, Clec4a1, Jtb, Sun2, Poln,
Prkrip1, Cacng2, Phf1, Dagla, Rps27l, Mx2, Gbp5, Hap1, Pdss1, Tlr4, Ndufv1, Atp6v1c1, Fem1b, Sbf2, Zbtb7a, Pcnx3, Ankrd37, Ccdc85b, Ewsr1, Sfxn5, Gm20390, Mrps28, Sos1, Mrpl32, Ubap2l,
Tm9sf2, Abhd12, Ing1, Ecm1, Mob1a, Hif1a, Rab11fip1, Ap1g1, Pgghg, Gbp4, Klhl20, Rest, Srebf1, Ccdc18, Tmcc3, Trim30b, Zfp367, Mrps15, Cd44, Itgal, Asah1, Mertk, Pds5a, Rpl11, Trim2,
Ifi211, Banf1, L3mbtl2, Ppp3ca, Sumo3, Oxsm, H2ac22, Ppwd1, Arhgap18, Ccl17, Slc25a39, Ncoa2, Ifit1bl2, Pomk, Il3ra, Cog3, Rpf1, Irgq, Bag1, Metap1, Clec2d, Mrs2, Med14, Nol6, Nabp2,
Arhgap26, Nr1d1, Vgll4, Selenok, Snx9, Srsf9, Cfh, Ube2m, Fyb1, H2-Q10, Rev1, Tasor2, Mtfmt, Cep85, Dnase2a, Hmox1, Nfkbie, Tmem229b, Tmt1a, Trim24, Lrif1, Ddx18, Hif1an, Zfp597, Ccdc34,
Ube2q2, Ube2v1, Rbbp8, Ttc9c, Clec9a, Sgtb, Ifitm3, Yif1a, Rab20, Tnpo1, Arhgef10, Bzw2, Fam227b, Ap5z1, Rgs12, Irgm1, Gabarap, Evi5l, Fmnl1, Plekho1, Smdt1, Zcwpw1, Mab21l3, Ly6e, Bivm,
Polg, Ankra2, Nek7, Chst3, Cd5, L3hypdh, Gdi2, Ocln, Isg20, Ccni, Armc10, Senp7, Msl1, Erich1, Ppm1l, Gpbp1, H2-T10, Mapk6, Foxj3, Pmvk, Brf2, Tnfsf10, H2ac6, Akap11, Plpp1,
Arfgap1, Gstz1, Itgb3bp, Dennd4a, Stk40, Lrrfip2, Slc49a3, Il12rb1, Cpsf7, Strip1, Mrpl49, Ppm1g, Cbx1, Parg, Phf21b, Blnk, Atg16l2, Tgfbi, Napsa, Clns1a, Ubald1, Pilrb1, Hfe, Nfkbiz, St13,
Gtse1, Col15a1, Ssx2ip, Afg2a, Nme1, Pgm1, G2e3, Galk2, Rnf144b, Odr4, Tor3a, Trim34b, 4930553M12Rik, Rgl1, Lgi4, Zfp287, Arhgef7, Atp6v1h, Fis1, Cdc42se1, Zbtb38, 4930524J08Rik, Serbp1, Hipk1, Synj1,
Gin1, Adamts6, Pin4, Fyn, Zmynd15, Slc35e2, Aebp2, Pcyt2, Aldh9a1, Kdm4a, Fbxo45, Arl10, Nod2, Sec14l2, Zfp322a, Tmem70, Tmem223, Syk, Or10aa3, Ccsap, Afg3l1, Mef2c, Hmcn2, Vps9d1, Mob3b,
Tcirg1, Dgkg, Disc1, Slc75a1, Nrg4, Sypl1, Adarb1, Cpsf2, Tbck, Klf7, Zc3h11a, Mcm3ap, Klhl6, Phf11b, Agfg1, H2ac11, Pafah2, Uros, Tmem219, Akt2, Tyw3, Dbi, Ago3, Ikbip, Gsr,
Foxf1, Vps13b, Ndc1, Plaa, Pxn, Ghitm, Mms22l, Gtf3c4, Fam227a, Rad54l, Rpl21, Brd2, Tnfaip8l3, Ubr5, Phlpp1, Rab29, Vamp4, Gimap6, Qsox1, Klf10, Zfp94, Lrrc63, Plgrkt, Vps13a, Wdr89,
Ndufs6, Naa25, Vps25, Prkar1b, Rab40c, Atxn7, Tdpoz4, Tfe3, Myo1c, Fbxo24, Ehd1, Aars1, Kin, Jak1, Zswim6, Cd1d1, Scoc, Mff, Cebpe, Nek11, Ift172, Gbp7, B230307C23Rik, Trim7, Snx11,
Zfp217, Mitd1, Setd3, Tagap, Bacc1, Mx1, Dpep2, Ccdc86, Tmem214, Memo1, Bltp1, Zscan12, Slu7, Gm20441, Commd10, Rbm5, Rbx1, Tapbpl, Mxd3, Hk3, Ascc3, Ilk, Ralgps2, Frmd4a, Rab6a,
Hyls1, Tram1, Cep350, Ocel1, Pkib, Fgf15, Zdhhc13, Serinc1, Als2, Psmg2, Il1b, Uqcrc2, Tmx3, Ube2v2, Ugt1a6a, Pabpc1, Itga6, Cks2, Erlin2, Pigv, Rwdd1, Caprin1, Cast, Gtf3c3, Ruvbl1,
Sdhc, Nfkbia, Rbak, Qrich1, Il1r2, Sart3, Ccny, Skil, Dpy19l4, Ifit1, Cilp2, Fam53a, Lrrfip1, Ctss, H2ac8, Btf3, Enthd1, D8Ertd738e, Cadm4, Pomgnt1, Cnpy4, Ttc39d, Abca3, Dbn1, Cpne8,
Kdm3a, Grn, Bcl11a, Hspa5, Spg11, Qpctl, Slc39a3, Orc6, Sema4d, Nmbr, Eef2k, Ccna2, Pgam1, Yipf5, Zfp318, Ifna14, Ptp4a2, Oasl1, Syncrip, Susd3, Rbm43, Nfkbil1, Spire2, Amotl2, Tcf7l2,
Osbp2, Alg13, Hnrnpa0, Btla, Vps35, Tubgcp5, Hadhb, Tbc1d8, Med28, Bnip5, Acat2, Cyp46a1, Ubald2, Pex7, Dynll1, Rrp7a, Sidt1, Calm1, Poli, Serpina3f, Slc68a2, Sdf2, Socs4, Gm3604, Ccdc162,
Twnk, Rnf41, Endov, Rapgef2, Plek, Pik3r4, Pdcd1lg2, Rab7b, Ascc1, Prorp, Strn3, Psmb4, Rbpj, Oas1b, Braf, Trbv13-1, Rbms2, Fam76b, Ndufaf7, Satb2, Chtf8, Sh2d1b1, Ccl6, Dusp10, Abi1,
Dag1, Enpep, Nckap5l, Zbtb1, Babam2, Lif, Tnfaip3, Pde8a, Ttc22, Plcl2, Ing2, Ifi204, Axl, Taf5, 2310034G01Rik, Xbp1, Rbl1, Tmem192, Ap1s1, Man1b1, Ticam1, Xrn1, Mbnl1, Pkn3, Dynlt4,
Sh3tc1, Sting1, Dot1l, Ehd4, Ssbp1, Aptx, Slc38a2, Eif4enif1, Nlrp1a, Nup50, Zfp874a, Fgfr1, Clec7a, Dus1l, Hnrnpl, Rnf216, Dnajc5, Zbtb42, Mtnap1, Cep55, Ilrun, Naaa, Naxe, Evl, Gadd45b,
Nup93, Nfatc3, E2f8, Pik3cg, Egln1, Nubp1, Gpr84, Plagl2, Rgs18, Slc35a4, 2010109A12Rik, Mapk14, Gm43552, Ccl5, Cops5, Syne3, Ccl22, Ptpro, Serpinb12, Fus, Ppm1k, Suclg1, Pgrmc2, Arl15, Emp3,
Amz1, Jkamp, Utp3, Brd7, Ptger4, Ptcd3, Gnpat, Lrriq3, Plxnd1, Mapkapk5, Arid3b, Slc35b3, Cadm1, Lin9, Zdhhc2, Efr3a, Calcrl, Tab1, Kif21b, Ap3m1, Ifih1, Strbp, Polr3f, Flt4, Rab8a,
Cd53, Srsf10, Vwa1, Polb, Grk4, Slc12a9, Pold4, Slc25a53, Zfp455, Trip12, Alkbh5, Tssk6, Hmgcs1, Itpripl1, Coq5, Cfap126, Spdye4b, Tfrc, Traf7, Naxd, Klhl17, Rbsn, Gfi1b, Dhrs9, Etfdh,
Gramd1a, Soat1, Ajm1, Ferry3, Selenof, Lpxn, Coprs, Elavl2, Gna13, Rpusd4, C1qb, Rpl23a, 4930579F01Rik, Prex1, Armc8, Rnf170, Gm28778, Tfdp1, Gfus, Inf2, Rnf20, Igsf9, Azin1, Mtbp, Spsb1,
Casp8, Brms1l, Mitf, Pbx4, Sri, Ipo8, Zfp866, Coxfa4, Ufl1, Tlr2, Mpz, Yae1d1, Ap2s1, Supt4a, Nup160, Epb41l5, H2-D1, Ccnb1, Sac3d1, Gtf2a1, Asgr2, Efcab9, Usp46, Polr2a, Wbp1,
Fads2, Sipa1l1, Rasa1, Sugct, Ehmt1, Etv4, Cyth4, Kdg4, Rab39a, Med20, Gm6658, Khdrbs1, Elmo1, Arl16, Slx4ip, Dglucy, Slc35e1, Tank, Fam20c, Phkb, Snapin, Zfp456, Vdac2, Spata33, Tcf12,
Pfkp, Ngdn, B4gat1, Fbxl8, Ext1, Nox1, Cep120, Srsf6, Strip2, Gm10521, H2-K1, Bcl2a1d, Fbxo32, Rnf38, Kmo, Wdfy4, Cebpg, Gbp9, Pnrc1, Rgs3, Klc3, Gm5475, Cacna1a, Slfn9, Ctsc,
Cacna1s, Zranb2, Sdhaf4, Kbtbd7, Sinhcaf, Plekhb2, Ints8, Milr1, Rictor, Fut8, Rnf13, Chst15, Zdhhc4, D5Ertd579e, Fnbp1, Rap1b, Eef2, H2ac18, Gm27021, Slc18a1, Cbx5, Kazald1, Sptlc2, Tmem69, Ro60,
Bank1, Jdp2, Leprotl1, Nol12, Spred1, Stau2, Rap1gds1, Scaf11, Inpp4a, Fabp5, Otud4, Ptms, Ypel1, Wnt6, Ssbp2, Psmd14, Fndc3a, Zmpste24, Pik3ap1, Clhc1, Pllp, Ogfod1, Kif13a, Lrig2, Pkn1,
Fntb, Hsd17b8, Phip, Prdm4, Asns, Ssr2, Igkv10-95, Mad2l1, Junb, Gm29427, Arrdc2, Pcbd2, Washc1, Nol10, Cd74, Marveld2, Cops7b, Tmem221, H2-Ob, Ube2j2, Atp8a1, Lrwd1, Eif2ak1, Mcemp1, Klra2,
Phyh, Eme2, Ccl12, Aars2, Mmp17, Pmpcb, Setd1b, Cldn23, Arhgap27, Otub1, Serpinb9, Ifnl2, Higd2a, Slamf6, Dstyk, Rin2, Tg, Ncoa7, Apeh, Cd8a, Zfp516, Ube2f, Ginm1, Shisal2b, Atp6v0a1,
Stk38, Zc3h12a, Ube2e3, Wdr46, Haus3, Tulp4, Irf2, Cebpz, Kars1, Ppp2cb, Ppp1r7, Bahcc1, Def6, Eif4h, C1qc, Ubqln1, Upf2, Cdan1, Znhit6, Ralgds, Acin1, Spty2d1, Tbc1d31, Arhgef40, Pggt1b,
Dpcd, Scrt2, Efcab7, Cenpa, Parp8, Samd1, Atp7b, Evi5, Wasf2, Zfp687, Psap, Ddhd1, Xaf1, Mrto4, Cttn, Cd164, Gramd2a, Xpo6, Sod1, Diaph2, B4galnt1, Epc2, Elavl1, Usp24, Hist1h2ap,
Cpeb3, Nsmaf, Tbrg1, E2f3, Fam219a, Dusp1, Mon1b, Kcnh3, Adap1, Hspa4l, Gtpbp6, Myo18a, Mrpl19, Tmem131l, Baz1a, Slc7a7, Senp1, Eif5a, Rusf1, Gm9903, Phf14, Slc35b2, Samm50, Hmgb2, Creb1,
Dazap2, Itpkc, Zfp738, Alg9, Timeless, Tmem42, Elf2, Clip2, Zgrf1, A630001G21Rik, Prkar2b, Zfp58, Lrch3, Eci2, Mppe1, Zbtb7b, Dapp1, Rabl2, Dele1, Atg16l1, Nme6, Slc6a21, Cass4, Sectm1b, Cdc42bpb,
Naga, Cd36, H3c1, Prdx1, Tmbim6, Vta1, Ifi207, Vav3, Meig1, Slc31a2, Lair1, Immp2l, Hk2, Grap, Wasf1, Vma12, Rad52, Gosr2, Trim56, Ubtd1, Uba2, Blcap, Dpf2, Pdzd9, Actn1,
Arhgap22, Cdc42ep3, Dpp9, Ccnl1, Myl4, Ptpa, Gpr35, Ripk2, Rpgrip1l, Prpf19, Ppm1b, Tm2d2, Slk, Gtf2e2, Plcb2, Egf, Shb, Kctd9, Eif2s3x, Zkscan6, Polr3b, Orai2, Fbxo34, Bckdha, Srp19,
Wfdc17, Mt1, Ptgr2, Parp6, Celf5, Sh3bp5l, Ipo13, Gckr, Mettl8, Tmem184c, Sucla2, Cd300lf, Fbxw8, Yjefn3, Plekhg3, Nit1, Cct6b, Or2d2b, Sh3bgrl3, Mtfr2, Atp6v1d, Ctsz, Wdr11, Lrr1, Mastl,
Nop2, Jarid2, Cited2, Itga2b, Ublcp1, Cinp, Mon2, Arhgap12, Psmd12, Arl4c, Rpl13a, Bin2, Rpl30, Prss48, Adk, Hadha, Psmb8, Grk3, Dus2, Scyl2, Tmem267, Fam171a2, Fosl2, Haus8, Bcl2a1c,
Treml4, Ninj2, Ky, N4bp2, Rab3gap1, Rom1, Slc25a42, Ric1, Ido2, B4galnt2, Dnaja2, Pnp, Lrrc8c, Xpnpep3, Rassf2, Gsto1, Tmem154, Zeb1, Elk4, Mthfd2l, F930017D23Rik, Sde2, Ogt, Pex5, Kctd20,
Cdk11b, Rps6ka2, Rad18, Atg10, Taf1c, Churc1, Mrps5, Ttc4, Mrpl50, Tdrd5, Ptges2, Rasgrp3, Ncapg, Maip1, Htr7, Rad54l2, Fam120a, Pwp1, Gfod2, Kifc1, Nkx3-2, Cyb5r3, Sirt4, D16Ertd472e, Serf2,
Arhgap9, Wdfy3, Ncaph2, Nrp2, Rspry1, Alg14, Eif2a, Ubash3b, Tmem168, Agbl5, Etv5, Got1, Rita1, Raph1, Ganc, Ice1, Zfp710, Gpr31, Cep76, Ahcyl2, Dnal4, Kiz, Ints14, Cd84, Dcaf8,
Prdm1, Glt8d1, Mink1, Smc3, Nup85, Seh1l, Nphp3, Alyref, Thoc1, Arhgap30, Zfp41, Ppp1r15b, Mex3c, Mrpl15, Hus1, Ubox5, Lap3, Arl6ip1, Hps1, Bhlhe40, Taf13, Fam187b, Tab3, Chmp5, Sla,
Slc23a2, Zfhx3, Trp53bp2, Tor1aip2, Mrpl33, Odf2l, Mtch1, Gripap1, Il12b, Tespa1, Rdm1, Tasp1, Rmi1, Trbv12-1, Lyrm4, Dync1li2, Tnfaip2, Polr2j, Gins1, Prkab2, Dus4l, Rsrc1, Cad, Pdap1, Serpinf1,
Ift80, Dynlrb2, Poll, Ppm1a, Topbp1, Nop53, Tomm5, D3Ertd751e, U2af1, Slc16a6, Pla1a, Havcr1, Rnf135, Mettl1, Scaf8, Dis3l2, Cntrl, Chrnb1, Sack1f, Hs2st1, Hc, Psmd5, Ccdc38, Ncf1, Morf4l2,
Zkscan1, Atp8b4, Unc119, Rnf8, Xrcc2, Cdk9, Bbof1, Btbd7, Dclk2, AU041133, Palb2, Sass6, Hsp90aa1, Zfp791, Zbtb6, Cox7a2l, Rpp25l, Mib1, Eftud2, Arid5b, Mettl5, Bach2, Zfp326, Mpeg1, H2bc7,
Pigq, Pheta2, Lbr, Erbin, Phf13, Polr2g, Srrm2, Cdk5rap3, Dnajc13, Tsn, Rnf6, Traf3ip3, Washc5, Ldah, Ywhaq, Ell3, Ptrh2, Tnip3, Primpol, Gpsm3, Mfsd12, Maco1, Alpk1, Snrnp35, Nek6,
Abtb3, Pi4kb, Eif4a1, Scrib, Ddx23, Zkscan8, Myo6, Nrip1, Nup153, Sema4a, Zfp386, Pik3r5, Mrps30, Bcl9, Rab12, Zfp961, Ipo5, Tubgcp3, Cfap52, Dtx4, Grep1, Galnt1, Spop, Borcs8, Pex12,
Prkd3, Erlin1, Mblac1, Cetn4, Katnip, Tmsb4x, Vps51, Inip, Acvrl1, Rragc, Rwdd2b, Col4a2, Prepl, Rad17, Sertad2, Pnkp, Cdc5l, Rsrc2, Pih1d2, Anapc16, Nip7, Asap1, Cnot11, Ift140, Mterf4,
Actr2, Chp1, Mrpl55, Dnajc10, Hk1, Pcif1, Usp19, Fubp3, Stk10, Mrtfa, Cul5, Phf11, Prkcb, Bend6, Sin3a, Dhx30, Gfm1, St3gal6, Cpsf6, Ciita, Bag6, Cisd3, Carinh, Scin, Tlr5,
Helq, Exo1, Klk1b16, Rnf167, Zmat1, Dlst, Shc4, Phf21a, Tnfaip8l1, Rabif, Ddx55, Cep290, Hirip3, Utp14b, Ufm1, Gan, Dok3, Alg11, Tet2, Lcmt2, Sh2d6, Sppl2a, Rab3a, Usp39, Cog8,
Creb3, Nr2c2ap, Plekhg1, Map3k5, Galnt10, Npc1, Dynlt2b, Niban2, Ppan, Isy1, Bmpr1a, Apobr, Micu2, G3bp2, Gpatch4, Gipc1, Mrpl47, Ccdc73, Tgfb3, Srgap2, Camkk2, Derpc, Arid1b, Clec4b1, Shisa5,
Spns1, Cd244a, Stx17, Mxd4, Per2, Tm9sf1, Srsf1, C2cd3, Jak2, Nudt16, Cipc, Fbxo36, Ecpas, Dnajc24, Actb, Zfp62, Chtop, Clic1, Tyw5, Pcbp1, Ythdf3, Tlr6, Slc15a3, Tbce, Alg12,
Ggct, C1qa, Zfp1006, Cbfb, Rfx5, Dusp2, Klrb1b, Nsmce2, Zfp513, Cd37, H2-DMb2, Zfp11, Gpr155, Eif1, Msi2, Frmd5, Siglec5, Cxcl2, Mtmr4, Cenpk, Polm, Lyar, Pate2, Gtf3c1, Relt,
Zfp652, Ift57, Dpp4, Ccdc124, Cxcl9, Muc21, Mrpl3, Ube2w, 9930022D16Rik, Rps23, Zfp292, Lyrm1, Ddx60, Arhgef6, Rhobtb1, Ccdc146, Furin, Snrpb2, Map4k4, Vmac, Sdhaf2, Mideas, Ino80e, Ilf3, Slc10a7,
Pnpla2, Ociad1, Ppil4, H2ac4, Tbc1d1, Bbs10, Tmem128, Tnf, Klc2, Tnni2, Rabgap1l, Usp1, Ctbp2, Tgif1, Zer1, Pcdh7, Exd1, Rtn4, Mak16, Zbed6, Mdh2, Mfn2, Sav1, Eif5, Proser1,
Adck2, Cd24a, Ddx39b, Rnaseh2a, Mrps18a, Ddx59, Slc26a11, Ppp1r14b, Coa6, Psma2, Man1c1, Gm16253, Tlnrd1, Abhd4, Ndufaf8, Gpr68, Arpc2, Ift27, Sdha, Lrrc8d, Stfa2l1, Gsto2, Serinc5, Hdc, Atp5f1d,
Socs5, Ms4a6d, Fars2, Hspa4, Tmtc3, Orai3, Rpp21, Lmf2, Clec5a, Gga3, Smc2, Lypla1, Uap1, Unc93b1, Slc20a1, Pdgfa, Man2b2, Alkbh4, Sh3bp2, Homer1, Klk1b11, Tap2, Sp100, Sf3b3, Pex3,
Vcpip1, Rpgrip1, Lamtor5, Mrpl44, Drap1, Atp6v1e1, Ramacl, Rnf213, Rnf44, Neurl3, Wdfy2, Zscan25, Ctu2, Gpr33, Eloc, Nucb1, Hnrnph2, Bcl6, Utp25, Orc5, Rpl35a, Klrk1, Wwox, Vwa5a, P2ry13,
Fhad1, Trim25, Ncf2, Rgs14, H2aj, Samd9l, Prpf8, Slc35b1, Atic, Cdk13, Slc25a4, Zc3h7a, Bpnt1, Rpl19, Arhgef2, Aco2, Zbtb18, Ahctf1, A830005F24Rik, Trim21, Tgtp2, H2-T24, Rubcn, Per1, Mafg,
Eno4, Wdr4, Pskh1, Map4k2, Rbbp7, Adck5, Vps41, Cytip, Ciz1, Ddx50, Nadk, Ust, Rnf2, Ilf2, Mis18bp1, Nrp1, Heatr6, Klra17, Rela, Rhoq, Prrc2c, Ndufb6, Phospho1, Ogg1, Skp1,
Tmem242, Cyb5r1, Ube2d3, Rab3gap2, Nras, Rtp4, Wdr25, Kif23, Eno1, Gm26938, Fblim1, Card6, Hspa1l, Nfatc2, Camkmt, Mlycd, Chchd3, Orc2, Eogt, Cdc40, Gm37240, Kif26a, Actr8, Dhtkd1, Nfkbid,
Nuak2, Gpatch2, Trim34a, Samsn1, Psd4, Cdkn2d, Gpr137c, Man2c1, Farsb, Asb3, Isg15, Arl4a, Lipg, Itfg1, Mark2, Bcl6b, Mtmr1, Psmd2, Dhx40, Tas2r138, Phf11a, H2ac23, Gsdmd, Slc39a7, Zc3h3,
Fkbp2, Adgrg5, Arl8a, Slc37a1, Naf1, Ifit1bl1, Selenot, Ube2d2a, Kctd5, Hyou1, Pdia6, Pgpep1, Rexo4, Ints7, Itgax, Arrb1, Lamtor3, Cdca7, Eif4a3, Kansl3, Neil1, Plod3, Tpm3, Dnph1, Hps5,
Vps26c, Pgm2l1, Rnf150, Tmed7, Abca17, Marchf1, Cep250, Hivep1, Ccnb2, Cfp, Anapc5, Erp29, Cst3, Ccdc107, Spef1l, Arid1a, Cep95, Schip1, Ubxn6, Pde7a, Mcm4, Rad51ap1, Disp1, Rbpms2, Atp5pb,
Abcc1, Cby1, Gm20517, Or10v9, Crygn, Dnajb4, Rcbtb2, Irf7, Tada3, Vps33b, Zfp84, Smim14, Inpp5d, 6430548M08Rik, Tefm, Capzb, Usp40, Zbtb22, Bmp2k, Pan3, Gm5431, Pmm2, Mllt11, Prr14l, Rbm39,
Zbp1, Slc4a11, Chadl, Rnf115, Mad2l2, Apol7c, Rpf2, Pus7l, Uqcc6, Nufip2, Fam107b, Zbtb10, Ccl2, Ppme1, Tcea1, Stx8, Cd52, Ube2z, Wdr53, Pnkd, Gmfb, Ankmy2, Parp4, Gjc1, Papss1,
Rpl32, Shank1, Lasp1, Msh3, Atp5mg, Flot1, Tbp, H3-3a, Gm3625, Rcsd1, Phf5a, Akap13, Fra10ac1, Acox3, Il7r, Fermt3, A930033H14Rik, Ash1l, Psen2, Eif2ak4, Foxn2, 1810062G17Rik, Catip, Ubac2, Nup155,
Resf1, Lpgat1, Ccn2, Accs, Asb13, Prpf40a, Rab5a, Kcnab1, Hoxb4, Ap1m1, Lrrc8b, Fam185a, Dtl, Cd82, Pask, Gje1, 3110070M22Rik, Ccdc50, Echdc3, Zcchc2, Nckap1l, Cpne3, Zbtb5, Flt3l, Mctp1,
Tmem191, Edc3, Kat2b, Xpnpep2, Rsbn1l, Pdlim5, Gypc, Cenpu, Aph1a, Snapc2, Nmi, Tmtc1, Tlr12, Macir, Pfdn2, Styxl1, Vmp1, Frg2f1, Nipbl, Nxf1, Rgs7, Ccdc150, Wdr70, Cyp4v3, Prdx2,
Kif20b, Ttc7b, Runx3, Snx15, Hnrnpk, Dmwd, Parp10, Derl2, Klra3, Anks1, Exoc3l4, Trim11, Evi2b, Ppp2r5a, Gorab, Wipf1, Exosc3, Iffo1, Ap5b1, Cramp1, Gla, Ufsp2, Srgn, Stk11, Rhebl1,
Parp11, Asf1b, Dbr1, Trmt44, Fli1, Mrpl2, Ms4a7, Fgfr2, Bcar3, Gdpd5, Map1lc3b, Gtpbp2, Relch, Rasgrp4, Uggt1, Kbtbd6, Usp38, Slc35c1, Synj2, Ctla2b, Chid1, Wdr31, Eed, Rnase6, Polr2e,
Hexd, Fbxo33, Socs1, Dtwd2, Slamf9, Cysltr1, Syt17, Tmem161b, Rgs9, Fcsk, Alkbh1, Rbck1, Cyth1, Mrpl11, Trex1, Pigg, Ndufa13, Rara, Bcl10, Fgf9, Trim14, Iqce, Ms4a4c, Arf1, A630095N17Rik,
Zcchc7, Slc9a2, Tnpo3, Oaf, Styk1, Sp1, Exoc3, Ranbp2, Foxp1, Slc7a5, Anapc7, Fbxw2, Dhcr7, Nlrp3, Lcorl, Ctdnep1, Ap3m2, Pts, Sra1, Kcnk6, Prpf18, Nek2, Ninj1, Abl2, Snrnp48,
Gm10961, Dnaaf10, Sike1, Net1, Ksr1, Abca6, Zfp346, Ska3, Nfkb1, Gclm, Rpl26, Fbxw4, Gimap5, Pum1, Zbtb25, Cdk5rap1, Cd80, Bst2, Traf1, Slc17a5, Reps1, Tlcd1, Mgst3, Sec22a, Tlr11,
Ctrc, Aip, H2-T5, Kctd13, Zhx2, Ifi209, Gm42878, Sgk3, Smim10l1, Phtf1, Wipf2, Kntc1, Sema4c, Efna2, Rab13, Cdca2, Sec22c, Inpp5f, Pde4b, Hnrnpd, Ints13, Cmpk1, Uhrf2, Trbv1, Lin54,
Pithd1, Trabd, Tomt, Nkapd1, Mks1, Nfu1, Trip4, Spc25, Mnd1, Mkks, Hsdl1, Prmt9, Ormdl1, Cd48, Zcchc14, Cxcl11, Cdc37, Itgb7, Brca1, Riok3, Gm14548, P2ry14, Ahcyl1, F2rl2, Atp6v0c,
Slc45a3, Hspa1a, Map3k1, Myh9, Pank3, Frg1, Hspa9, Mmgt2, Gle1, Mrpl57, Adgb, Prrc2a, Lrrc40, Bard1, Ppat, Dnmbp, Rps12, Pigr, Rpl37, Git1, Kmt5b, Trappc13, Psma5, Gpr19, Exoc5,
Ldlr, Zfp661, Zfp169, Nhlrc3, Pten, Zbtb46, Tgfbr1, Cactin, Ireb2, Cst7, Vps4b, Wdfy1, Mtarc2, Arid5a, Plekha4, Slc35a1, Hspe1, Lats1, P2ry6, Tmem179b, Kctd17, Asnsd1, Cog2, Borcs7, Or5v1,
Ckap2l, Ssc4d, Glg1, Emc8, Ccng2, Optn, Mrpl14, Qdpr, Tasl2, Jund, Klf9, Tamalin, 9130008F23Rik, Rhbdd3, Prkag1, Tspan5, Kmt5a, Wapl, Blmh, Zmym1, Elovl6, Aif1, Nab1, Amfr, Cops9,
Frat2, Tpd52l2, Cdk5rap2, Il27, 1700056E22Rik, Cdkn1a, Rnaseh2b, Rpain, Szt2, Ikbkb, Rps2, Gm16181, Zfp36l1, Naa60, Mepce, Rcor1, Wdhd1, Asxl1, Fpr2, Cdca5, Rbks, Psmg3, Ints10, Slc25a17, Vti1b,
Dcaf6, Chst11, Csf1, H1f4, Zfp410, Ttc14, Gls, Acyp1, Nsfl1c, Casp4, Stpg1, Tent4b, Mre11a, Fpr3, Tgtp1, Mrpl30, Apobec3, Klhl2, Septin9, Zbtb35, Golga7, Brpf1, Kif18b, Sesn2, Gphr,
Larp7, Timd2, Prkar2a, Nfyc, Creld2, Tmem71, Aste1, Arnt, Rarb, Mapk8, Otx1, Ttll1, Rasd1, Ehf, Gsap, Dusp5, Trrap, Gm10699, Mrpl13, Atr, Sh2b3, Psmd1, Ubl7, Slc25a32, Tmem87a,
Mgat2, Dnajc1, Hsp90ab1, Nudt2, Taok1, Cul4a, Drc8, Vars1, Hddc2, Mndal, Elof1, Atp2a2, Taf4, Rnf166, Zfp189, Mrps18c, Cbarp, Ube2i, Srrt, Manbal, Hemk2, Zc3h12c, Ywhaz, Slc2a6, Prkag2,
Il23a, Cdk12, Cdc14a, Mmp12, Anxa4, Hsh2d, Sema3b, Cog6, Rbbp5, Abcf3, Slc6a20b, Slirp, Tafa3, Nipa2, Prss16, Cdk8, Cand1, Ppp6c, Sergef, Smim15, Rheb, Celf2, Upp2, Tmem167b, Iscu,
Ptpn7, Tcta, Rab4b, Yod1, Ctdsp2, Birc6, Golga3, Bccip, Slc35e3, Wdr36, Acvr1b, Nr4a3, Clec12a, Fip1l1, Arhgap11a, Dnajb2, Mroh1, Cox4i1, Safb, Bms1, Engase, Vim, Hcls1, Zfp672, Inpp1,
Havcr2, Dennd4b, Polr3c, Slc9a8, Met, Rexo1, Rassf5, Cmtr1, Wbp1l, Ndufa11, Igfbp4, Smg1, Ciao3, Qtman, Cltb, Emc1, Ppip5k2, Bcl7a, P4hb, Egr2, Rnf187, Slc22a21, Capza2, Msh5, Synpo,
Gm266
